Organism: Homo sapiens
Source: GTRD 20.06 (part 6 of 9)
Method: at least one ChIP-seq meta-cluster of the factor in the promoter, -1000 to +100 bp from the transcription start site

Bound genes, continued:
KCND2, KCND3, KCND3-AS1, KCNE1, KCNE3, KCNF1, KCNG1, KCNG3, KCNH1, KCNH2, KCNH3, KCNH4, KCNH5, KCNH6, KCNH7, KCNH8, KCNIP1, KCNIP2, KCNIP2-AS1, KCNIP3, KCNIP4, KCNJ11, KCNJ12, KCNJ15, KCNJ16,
KCNJ18, KCNJ2, KCNJ2-AS1, KCNJ3, KCNJ4, KCNJ5, KCNJ5-AS1, KCNJ6, KCNK1, KCNK12, KCNK13, KCNK17, KCNK2, KCNK3, KCNK5, KCNK6, KCNK7, KCNK9, KCNMA1, KCNMB4, KCNN1, KCNN2, KCNN3, KCNN4, KCNQ1,
KCNQ1OT1, KCNQ2, KCNQ4, KCNQ5, KCNS2, KCNS3, KCNT1, KCNT2, KCP, KCTD1, KCTD10, KCTD11, KCTD12, KCTD13, KCTD14, KCTD15, KCTD16, KCTD17, KCTD18, KCTD19, KCTD2, KCTD20, KCTD21, KCTD21-AS1, KCTD3,
KCTD4, KCTD5, KCTD6, KCTD7, KCTD8, KCTD9, KDELR1, KDELR2, KDM1A, KDM1B, KDM2A, KDM2B, KDM3A, KDM3B, KDM4A, KDM4B, KDM4C, KDM4D, KDM5A, KDM5B, KDM5C, KDM6A, KDM6B, KDM7A, KDM7A-DT,
KDM8, KDSR, KDSR-DT, KEAP1, KGD4, KHDC1, KHDC4, KHDRBS1, KHDRBS3, KHK, KHNYN, KHSRP, KIAA0040, KIAA0232, KIAA0319, KIAA0319L, KIAA0513, KIAA0586, KIAA0753, KIAA0825, KIAA0930, KIAA1143, KIAA1191, KIAA1191P1, KIAA1191P2,
KIAA1217, KIAA1328, KIAA1549, KIAA1549L, KIAA1586, KIAA1671, KIAA1755, KIAA1958, KIAA2012, KIAA2013, KICS2, KIDINS220, KIF11, KIF12, KIF13A, KIF13B, KIF14, KIF15, KIF16B, KIF17, KIF18A, KIF18B, KIF1A, KIF1B, KIF1C,
KIF20A, KIF20B, KIF21A, KIF21B, KIF22, KIF23, KIF23-AS1, KIF26A, KIF26B, KIF26B-AS1, KIF27, KIF2A, KIF2C, KIF3A, KIF3B, KIF3C, KIF4A, KIF5A, KIF5B, KIF5C, KIF6, KIF7, KIF9, KIFAP3, KIFBP,
KIFC1, KIFC2, KIFC3, KIN, KIRREL1, KIRREL2, KIRREL3, KIRREL3-AS3, KITLG, KIZ, KLB, KLC1, KLC2, KLC3, KLC4, KLF1, KLF10, KLF11, KLF13, KLF14, KLF15, KLF16, KLF17P2, KLF2, KLF2-DT,
KLF2P2, KLF3, KLF4, KLF4P1, KLF5, KLF6, KLF7, KLHDC1, KLHDC10, KLHDC2, KLHDC3, KLHDC4, KLHDC7A, KLHDC7B-DT, KLHDC8B, KLHDC9, KLHL10, KLHL11, KLHL12, KLHL13, KLHL17, KLHL18, KLHL2, KLHL20, KLHL21,
KLHL22, KLHL24, KLHL25, KLHL25P1, KLHL26, KLHL27, KLHL28, KLHL29, KLHL3, KLHL35, KLHL36, KLHL38, KLHL4, KLHL42, KLHL5, KLHL6, KLHL7, KLHL8, KLHL9, KLK10, KLK15, KLK2, KLK6, KLK8, KLLN,
KLRC2, KLRC4, KLRG1, KLRK1, KLRK1-AS1, KMO, KMT2A, KMT2B, KMT2C, KMT2D, KMT2E, KMT5A, KMT5B, KMT5C, KNCN, KNL1, KNOP1, KNOP1P2, KNSTRN, KNTC1, KPNA1, KPNA2, KPNA3, KPNA4, KPNA5,
KPNA6, KPNA7, KPNB1, KPNB1-DT, KPTN, KRABD2, KRABD3, KRABD4, KRABD5, KRAS, KRCC1, KREMEN1, KREMEN2, KRI1, KRIT1, KRR1, KRT10, KRT10-AS1, KRT15, KRT16, KRT17, KRT18, KRT18P24, KRT18P3, KRT18P56,
KRT19, KRT19P1, KRT19P2, KRT2, KRT20, KRT222, KRT223P, KRT23, KRT36, KRT40, KRT5, KRT7, KRT7-AS, KRT71, KRT77, KRT78, KRT79, KRT8, KRT80, KRT82, KRT86, KRT87P, KRT8P12, KRT8P3, KRTAP1-5,
KRTAP13-4, KRTAP16-1, KRTAP19-1, KRTAP19-6, KRTAP2-3, KRTAP2-4, KRTAP2-5P, KRTAP21-4P, KRTAP3-1, KRTAP4-2, KRTAP4-6, KRTAP5-14P, KRTAP5-5, KRTAP5-AS1, KRTAP9-3, KRTAP9-6, KRTAP9-8, KRTCAP2, KRTCAP3, KRTDAP, KSR1, KSR2, KTI12, KTN1, KTN1-AS1,
KU-MEL-3, KXD1, KY, KYAT1, KYAT3, KYNU, L1CAM, L2HGDH, L34079.3, L3HYPDH, L3MBTL1, L3MBTL2, L3MBTL3, LACC1, LACTB, LACTB2, LACTB2-AS1, LAD1, LAG3, LAGE3, LAIR1, LAIR2, LAMA1, LAMA2, LAMA3,
LAMA4, LAMA5, LAMA5-AS1, LAMB1, LAMB2, LAMB3, LAMC1, LAMC2, LAMC3, LAMP1, LAMP2, LAMP3, LAMTOR1, LAMTOR2, LAMTOR3, LAMTOR4, LAMTOR5, LAMTOR5-AS1, LANCL1, LANCL2, LAP3, LAPTM4A, LAPTM4B, LAPTM5, LARGE2,
LARP1, LARP1B, LARP1BP2, LARP4, LARP4B, LARP4B-DT, LARP6, LARP7, LARP7P1, LARS1, LARS2, LAS1L, LASP1, LASP1NB, LAT2, LATS1, LATS2, LAX1, LBH, LBHD1, LBR, LBX2, LCA5, LCA5L, LCAT,
LCDR, LCE3A, LCE3D, LCIIAR, LCLAT1, LCMT1, LCMT1-AS1, LCMT2, LCN10, LCN15, LCN2, LCN8, LCOR, LCORL, LCP1, LCP2, LCT-AS1, LDAF1, LDAH, LDB1, LDB2, LDB3, LDC1P, LDHA, LDHB,
LDHBP1, LDHD, LDLR, LDLRAD3, LDLRAD4, LDLRAP1, LEAP2, LEF1, LEF1-AS1, LEFTY1, LEKR1, LEMD1-AS1, LEMD1-DT, LEMD2, LEMD3, LENEP, LENG1, LENG8, LENG8-AS1, LENG9, LEO1, LEP, LEPR, LEPROT, LEPROTL1,
LERFS, LETM1, LETM1P1, LETM2, LETMD1, LFNG, LGALS1, LGALS12, LGALS2, LGALS3, LGALS3BP, LGALS4, LGALS8, LGALS9, LGALS9C, LGALSL, LGI1, LGI3, LGI4, LGMN, LGR4, LGR4-AS1, LGR5, LGR6, LHB,
LHFPL2, LHFPL4, LHFPL5, LHFPL6, LHPP, LHX1, LHX2, LHX3, LHX4, LHX6, LHX9, LIAS, LIAT1, LIF, LIF-AS1, LIF-AS2, LIFR, LIFR-AS1, LIG1, LIG3, LIG4, LILRA1, LILRA2, LILRA4, LILRA6,
LILRB1, LILRB2, LILRB3, LILRP2, LIMA1, LIMCH1, LIMD1, LIMD2, LIME1, LIMK1, LIMK2, LIMS1, LIMS2, LIN28B, LIN28B-AS1, LIN37, LIN52, LIN54, LIN7B, LIN7C, LIN9, LINC-PINT, LINC00028, LINC00052, LINC00106,
LINC00112, LINC00114, LINC00160, LINC00165, LINC00173, LINC00174, LINC00184, LINC00222, LINC00229, LINC00240, LINC00242, LINC00243, LINC00254, LINC00261, LINC00301, LINC00302, LINC00304, LINC00311, LINC00323, LINC00327, LINC00330, LINC00339, LINC00347, LINC00355, LINC00365,
LINC00382, LINC00424, LINC00426, LINC00442, LINC00448, LINC00460, LINC00466, LINC00467, LINC00469, LINC00471, LINC00472, LINC00473, LINC00474, LINC00479, LINC00485, LINC00488, LINC00499, LINC00501, LINC00506, LINC00513, LINC00523, LINC00528, LINC00540, LINC00564, LINC00570,
LINC00574, LINC00578, LINC00592, LINC00601, LINC00602, LINC00604, LINC00605, LINC00606, LINC00607, LINC00609, LINC00612, LINC00620, LINC00629, LINC00635, LINC00636, LINC00642, LINC00652, LINC00661, LINC00662, LINC00664, LINC00665, LINC00667, LINC00668, LINC00680, LINC00682,
LINC00687, LINC00689, LINC00690, LINC00703, LINC00706, LINC00707, LINC00846, LINC00847, LINC00850, LINC00851, LINC00853, LINC00856, LINC00857, LINC00862, LINC00863, LINC00869, LINC00871, LINC00877, LINC00881, LINC00885, LINC00886, LINC00896, LINC00898, LINC00901, LINC00907,
LINC00910, LINC00917, LINC00921, LINC00922, LINC00928, LINC00933, LINC00937, LINC00940, LINC00941, LINC00943, LINC00957, LINC00958, LINC00964, LINC00974, LINC01003, LINC01010, LINC01011, LINC01012, LINC01014, LINC01016, LINC01018, LINC01020, LINC01031, LINC01056, LINC01068,
LINC01074, LINC01089, LINC01091, LINC01093, LINC01098, LINC01108, LINC01111, LINC01115, LINC01116, LINC01117, LINC01124, LINC01126, LINC01128, LINC01132, LINC01133, LINC01134, LINC01140, LINC01142, LINC01143, LINC01144, LINC01145, LINC01148, LINC01152, LINC01159, LINC01162,
LINC01191, LINC01194, LINC01205, LINC01206, LINC01215, LINC01228, LINC01229, LINC01234, LINC01235, LINC01249, LINC01252, LINC01258, LINC01260, LINC01262, LINC01266, LINC01270, LINC01271, LINC01273, LINC01275, LINC01276, LINC01278, LINC01285, LINC01291, LINC01299, LINC01303,
LINC01304, LINC01307, LINC01315, LINC01322, LINC01331, LINC01336, LINC01339, LINC01347, LINC01348, LINC01350, LINC01353, LINC01354, LINC01356, LINC01359, LINC01360, LINC01366, LINC01376, LINC01392, LINC01399, LINC01409, LINC01410, LINC01411, LINC01426, LINC01431, LINC01433,
LINC01435, LINC01448, LINC01449, LINC01451, LINC01460, LINC01465, LINC01483, LINC01484, LINC01485, LINC01487, LINC01492, LINC01497, LINC01500, LINC01503, LINC01506, LINC01508, LINC01511, LINC01513, LINC01516, LINC01525, LINC01527, LINC01531, LINC01535, LINC01537, LINC01547,
LINC01549, LINC01550, LINC01555, LINC01558, LINC01562, LINC01563, LINC01569, LINC01572, LINC01585, LINC01586, LINC01589, LINC01600, LINC01605, LINC01607, LINC01609, LINC01619, LINC01623, LINC01625, LINC01629, LINC01630, LINC01635, LINC01637, LINC01657, LINC01664, LINC01665,
LINC01671, LINC01679, LINC01686, LINC01703, LINC01708, LINC01711, LINC01716, LINC01730, LINC01734, LINC01736, LINC01739, LINC01742, LINC01746, LINC01748, LINC01750, LINC01753, LINC01755, LINC01762, LINC01767, LINC01776, LINC01778, LINC01779, LINC01780, LINC01785, LINC01787,
LINC01802, LINC01806, LINC01816, LINC01820, LINC01823, LINC01825, LINC01826, LINC01829, LINC01833, LINC01843, LINC01844, LINC01847, LINC01849, LINC01852, LINC01854, LINC01856, LINC01864, LINC01871, LINC01888, LINC01890, LINC01902, LINC01909, LINC01910, LINC01914, LINC01919,
LINC01923, LINC01924, LINC01932, LINC01956, LINC01960, LINC01962, LINC01963, LINC01964, LINC01968, LINC01970, LINC01972, LINC01978, LINC01987, LINC01990, LINC02008, LINC02014, LINC02015, LINC02017, LINC02018, LINC02026, LINC02028, LINC02029, LINC02032, LINC02042, LINC02048,
LINC02055, LINC02059, LINC02064, LINC02068, LINC02069, LINC02076, LINC02078, LINC02093, LINC02098, LINC02102, LINC02104, LINC02105, LINC02107, LINC02112, LINC02114, LINC02118, LINC02122, LINC02128, LINC02139, LINC02142, LINC02145, LINC02154, LINC02159, LINC02166, LINC02168,
LINC02172, LINC02175, LINC02181, LINC02193, LINC02201, LINC02202, LINC02205, LINC02209, LINC02210, LINC02212, LINC02213, LINC02217, LINC02218, LINC02221, LINC02223, LINC02226, LINC02236, LINC02239, LINC02240, LINC02243, LINC02244, LINC02245, LINC02256, LINC02257, LINC02265,
LINC02268, LINC02273, LINC02274, LINC02280, LINC02285, LINC02288, LINC02289, LINC02293, LINC02303, LINC02304, LINC02307, LINC02316, LINC02321, LINC02323, LINC02324, LINC02325, LINC02331, LINC02338, LINC02343, LINC02345, LINC02352, LINC02355, LINC02356, LINC02363, LINC02366,
LINC02371, LINC02372, LINC02375, LINC02381, LINC02389, LINC02392, LINC02395, LINC02396, LINC02401, LINC02404, LINC02408, LINC02410, LINC02412, LINC02418, LINC02420, LINC02434, LINC02443, LINC02449, LINC02453, LINC02454, LINC02458, LINC02461, LINC02465, LINC02473, LINC02482,
LINC02506, LINC02518, LINC02522, LINC02525, LINC02526, LINC02532, LINC02541, LINC02542, LINC02547, LINC02552, LINC02556, LINC02563, LINC02569, LINC02577, LINC02593, LINC02596, LINC02608, LINC02609, LINC02610, LINC02613, LINC02614, LINC02615, LINC02623, LINC02626, LINC02643,
LINC02644, LINC02649, LINC02652, LINC02669, LINC02684, LINC02693, LINC02709, LINC02716, LINC02722, LINC02724, LINC02730, LINC02731, LINC02733, LINC02739, LINC02742, LINC02747, LINC02749, LINC02756, LINC02757, LINC02758, LINC02761, LINC02762, LINC02764, LINC02772, LINC02774,
LINC02777, LINC02791, LINC02798, LINC02800, LINC02815, LINC02817, LINC02823, LINC02831, LINC02833, LINC02843, LINC02845, LINC02846, LINC02851, LINC02863, LINC02864, LINC02868, LINC02869, LINC02870, LINC02872, LINC02873, LINC02875, LINC02882, LINC02884, LINC02889, LINC02901,
LINC02902, LINC02906, LINC02908, LINC02912, LINC02920, LINC02925, LINC02930, LINC02944, LINC02945, LINC02955, LINC02958, LINC02961, LINC02965, LINC02971, LINC02980, LINC02981, LINC02982, LINC02984, LINC02985, LINC02987, LINC02995, LINC03002, LINC03008, LINC03009, LINC03011,
LINC03013, LINC03014, LINC03017, LINC03021, LINC03022, LINC03033, LINC03034, LINC03040, LINC03041, LINC03048, LINC03050, LINC03051, LINC03052, LINC03053, LINC03062, LINC03063, LINC03064, LINC03065, LINC03100, LINC03103, LINC03107, LINC03122, LINC03125, LINC03126, LINC03129,
LINC03140, LINC03143, LINC03146, LINC03235, LINGO1, LINGO1-AS2, LINS1, LIPA, LIPC, LIPC-AS1, LIPE, LIPG, LIPH, LIPN, LIPT1, LIPT2, LIPT2-AS1, LITAF, LITATS1, LIX1, LIX1L, LIX1L-AS1, LL0XNC01-250H12.3, LL22NC03-13G6.2, LLGL1,
LLGL2, LLPH, LLPH-DT, LMAN1, LMAN1L, LMAN2, LMAN2L, LMBR1, LMBR1L, LMBRD1, LMBRD2, LMCD1, LMF1, LMF1-AS1, LMF2, LMLN, LMNA, LMNB1, LMNB1-DT, LMNB2, LMNTD1, LMNTD2, LMO1, LMO2, LMO3,
LMO4, LMO7, LMO7-AS1, LMOD1, LMTK1, LMTK2, LMTK3, LMX1B, LMX1B-DT, LNC-LBCS, LNCATV, LNCBRM, LNCMB1, LNCOC1, LNCOG, LNCPRESS1, LNCTAM34A, LNP1, LNPEP, LNPK, LNX1, LNX1-AS2, LNX2, LOC100128059, LOC100128093,
LOC100128293, LOC100128362, LOC100128770, LOC100128993, LOC100129434, LOC100129774, LOC100129844, LOC100130357, LOC100130612, LOC100130801, LOC100131041, LOC100131496, LOC100132834, LOC100287290, LOC100287355, LOC100287808, LOC100288637, LOC100288853, LOC100289206, LOC100289230, LOC100289416, LOC100289518, LOC100310782, LOC100418888, LOC100419016,
LOC100419318, LOC100419624, LOC100419679, LOC100419700, LOC100419775, LOC100419928, LOC100419977, LOC100420066, LOC100420347, LOC100420386, LOC100420514, LOC100420647, LOC100420680, LOC100420707, LOC100420800, LOC100420879, LOC100421273, LOC100421330, LOC100421347, LOC100421674, LOC100421787, LOC100421808, LOC100421868, LOC100422399, LOC100422453,
LOC100422497, LOC100422687, LOC100505774, LOC100505942, LOC100506235, LOC100506274, LOC100506405, LOC100506474, LOC100506869, LOC100507053, LOC100507250, LOC100507336, LOC100507384, LOC100507562, LOC100533667, LOC100533677, LOC100533852, LOC100652758, LOC100967223, LOC100996437, LOC100996660, LOC101060067, LOC101926907, LOC101926948, LOC101926964,
LOC101927018, LOC101927143, LOC101927164, LOC101927188, LOC101927259, LOC101927269, LOC101927344, LOC101927358, LOC101927377, LOC101927410, LOC101927413, LOC101927434, LOC101927468, LOC101927495, LOC101927551, LOC101927557, LOC101927572, LOC101927588, LOC101927608, LOC101927609, LOC101927661, LOC101927687, LOC101927702, LOC101927708, LOC101927769,
LOC101927793, LOC101927822, LOC101927825, LOC101927839, LOC101927847, LOC101927896, LOC101927993, LOC101928008, LOC101928009, LOC101928053, LOC101928093, LOC101928188, LOC101928266, LOC101928389, LOC101928450, LOC101928475, LOC101928499, LOC101928565, LOC101928796, LOC101928855, LOC101928893, LOC101928924, LOC101928965, LOC101928994, LOC101929106,
LOC101929269, LOC101929270, LOC101929297, LOC101929408, LOC101929460, LOC101929470, LOC101929488, LOC101929494, LOC101929536, LOC101929538, LOC101929566, LOC101929609, LOC101929657, LOC101929698, LOC101930276, LOC102546299, LOC102723305, LOC102723324, LOC102723701, LOC102723834, LOC102723878, LOC102723971, LOC102724019, LOC102724023, LOC102724087,
LOC102724159, LOC102724594, LOC102724877, LOC102724929, LOC103344931, LOC105274304, LOC105369147, LOC105369167, LOC105369187, LOC105369306, LOC105369558, LOC105369595, LOC105369728, LOC105369736, LOC105369885, LOC105369908, LOC105369911, LOC105370024, LOC105370047, LOC105370061, LOC105370103, LOC105370409, LOC105370489, LOC105370532, LOC105370645,
LOC105370670, LOC105370777, LOC105370792, LOC105370802, LOC105370921, LOC105370941, LOC105370969, LOC105370997, LOC105371062, LOC105371079, LOC105371083, LOC105371129, LOC105371240, LOC105371279, LOC105371430, LOC105371712, LOC105371734, LOC105371757, LOC105371773, LOC105371789, LOC105371899, LOC105371956, LOC105372165, LOC105372244, LOC105372253,
LOC105372295, LOC105372316, LOC105372321, LOC105372424, LOC105372430, LOC105372435, LOC105372480, LOC105372524, LOC105372558, LOC105372705, LOC105372738, LOC105372971, LOC105372988, LOC105372990, LOC105373346, LOC105373418, LOC105373496, LOC105373888, LOC105373974, LOC105374171, LOC105374235, LOC105374308, LOC105374328, LOC105374524, LOC105374629,
LOC105374645, LOC105374647, LOC105374655, LOC105374796, LOC105374971, LOC105374974, LOC105375070, LOC105375233, LOC105375268, LOC105375344, LOC105375614, LOC105375635, LOC105375875, LOC105375924, LOC105375992, LOC105376060, LOC105376292, LOC105376654, LOC105376713, LOC105376805, LOC105376892, LOC105377134, LOC105377155, LOC105377329, LOC105377543,
LOC105377858, LOC105378305, LOC105378482, LOC105378933, LOC105379109, LOC105379178, LOC105379342, LOC105379350, LOC107984098, LOC107984377, LOC107984643, LOC107984827, LOC107984851, LOC107984948, LOC107985122, LOC107985532, LOC107985535, LOC107985792, LOC107986178, LOC107986277, LOC107986375, LOC107986448, LOC107986453, LOC107986777, LOC107986951,
LOC107987282, LOC112267992, LOC112268032, LOC112268136, LOC112268173, LOC115308161, LOC117779438, LOC122394732, LOC122455340, LOC122526780, LOC124900175, LOC124900192, LOC124900193, LOC124900206, LOC124900211, LOC124900217, LOC124900219, LOC124900226, LOC124900237, LOC124900239, LOC124900243, LOC124900246, LOC124900256, LOC124900267, LOC124900268,
LOC124900270, LOC124900275, LOC124900284, LOC124900291, LOC124900297, LOC124900311, LOC124900316, LOC124900322, LOC124900339, LOC124900348, LOC124900354, LOC124900370, LOC124900372, LOC124900398, LOC124900399, LOC124900402, LOC124900407, LOC124900409, LOC124900410, LOC124900414, LOC124900421, LOC124900430, LOC124900431, LOC124900432, LOC124900433,
LOC124900437, LOC124900438, LOC124900442, LOC124900473, LOC124900476, LOC124900492, LOC124900516, LOC124900535, LOC124900536, LOC124900551, LOC124900554, LOC124900557, LOC124900559, LOC124900637, LOC124900838, LOC124900886, LOC124901020, LOC124901355, LOC124901405, LOC124901409, LOC124901449, LOC124901582, LOC124901612, LOC124901619, LOC124901990,
LOC124902079, LOC124902108, LOC124902178, LOC124902280, LOC124902453, LOC124902534, LOC124902623, LOC124902629, LOC124902727, LOC124902752, LOC124902769, LOC124902827, LOC124902828, LOC124902860, LOC124902888, LOC124903031, LOC124903420, LOC124903436, LOC124903523, LOC124903567, LOC124903629, LOC124903667, LOC124903670, LOC124903852, LOC124903883,
LOC124903931, LOC124903956, LOC124904039, LOC124904048, LOC124904154, LOC124904411, LOC124904441, LOC124904478, LOC124904522, LOC124904542, LOC124904546, LOC124904613, LOC124904631, LOC124904642, LOC124904669, LOC124904686, LOC124904695, LOC124904769, LOC124904795, LOC124904890, LOC124904917, LOC124904963, LOC124904965, LOC124905040, LOC124905067,
LOC124905119, LOC124905134, LOC124905170, LOC124905258, LOC124905266, LOC124905291, LOC124905716, LOC124906002, LOC124906143, LOC124906209, LOC124906382, LOC124906712, LOC124906892, LOC124907725, LOC124907880, LOC124907890, LOC124908064, LOC124909376, LOC124909425, LOC124909496, LOC127814295, LOC158434, LOC283038, LOC283683, LOC284788,
LOC284798, LOC285804, LOC339666, LOC340512, LOC375196, LOC388282, LOC389199, LOC390332, LOC400622, LOC400627, LOC613206, LOC642361, LOC645967, LOC646012, LOC646828, LOC729532, LOC729654, LOC729732, LOC730098, LOC730338, LOC730668, LOC93429, LOC93463, LOH12CR2, LOLI1,
LONP1, LONP2, LONRF1, LONRF3, LOX, LOXHD1, LOXL1-AS1, LOXL2, LOXL2-AS1, LOXL3, LOXL4, LPAR1, LPAR2, LPAR3, LPAR5, LPCAT1, LPCAT2, LPCAT3, LPCAT4, LPGAT1, LPGAT1-AS1, LPIN1, LPIN2, LPIN3, LPP,
LPP-AS2, LPXN, LRAT, LRATD1, LRATD2, LRBA, LRCH1, LRCH3, LRCH4, LRFN2, LRFN3, LRFN4, LRG1, LRGUK, LRIF1, LRIG1, LRIG2, LRIG2-DT, LRIG3, LRIG3-DT, LRMDA, LRP1, LRP1-AS, LRP10, LRP11,
LRP11-AS1, LRP12, LRP1B, LRP2, LRP2BP, LRP3, LRP4, LRP4-AS1, LRP5, LRP5L, LRP6, LRP8, LRPAP1, LRPPRC, LRR1, LRRC1, LRRC10B, LRRC14, LRRC14B, LRRC15, LRRC17, LRRC2-AS1, LRRC20, LRRC23, LRRC24,
LRRC25, LRRC26, LRRC27, LRRC28, LRRC3, LRRC3-DT, LRRC32, LRRC34, LRRC36, LRRC37A11P, LRRC37A14P, LRRC37A15P, LRRC37A17P, LRRC37A3, LRRC37A5P, LRRC37A6P, LRRC37B, LRRC3B, LRRC4, LRRC40, LRRC41, LRRC42, LRRC43, LRRC45, LRRC46,
LRRC47, LRRC49, LRRC4B, LRRC4C, LRRC51, LRRC52, LRRC53, LRRC57, LRRC58, LRRC59, LRRC61, LRRC63, LRRC7, LRRC7-AS1, LRRC70, LRRC71, LRRC74B, LRRC75A, LRRC75B, LRRC77P, LRRC78P, LRRC8A, LRRC8B, LRRC8C, LRRC8C-DT,
LRRC8D, LRRC8E, LRRC9, LRRD1, LRRFIP1, LRRFIP2, LRRIQ1, LRRIQ3, LRRK1, LRRK2, LRRN1, LRRN2, LRRN3, LRRN4, LRRTM1, LRRTM3, LRRTM4, LRSAM1, LRTM2, LRWD1, LSAMP, LSG1, LSM1, LSM10, LSM11,
LSM12, LSM14A, LSM14B, LSM2, LSM3, LSM4, LSM5, LSM6, LSM7, LSM8, LSMEM1, LSMEM2, LSP1, LSR, LSS, LST1, LTA4H, LTAP1, LTB, LTB4R, LTB4R2, LTBP1, LTBP2, LTBP3, LTBP4,
LTBR, LTC4S, LTF, LTK, LTN1, LTO1, LTV1, LTV1P1, LUARIS, LUC7L, LUC7L2, LUC7L3, LUCAT1, LUM, LUNAR1, LURAP1, LURAP1L, LURAP1L-AS1, LUZP1, LUZP2, LUZP6, LXN, LY6G5C, LY6K, LY6S-AS1,
LY75, LY75-CD302, LY86, LY86-AS1, LY96, LYAR, LYL1, LYLDT1, LYN, LYNX1, LYPD1, LYPD3, LYPD5, LYPD6, LYPD6B, LYPLA1, LYPLA2, LYPLAL1, LYPLAL1-DT, LYRM1, LYRM2, LYRM4, LYRM7, LYRM9, LYSET,
LYSMD1, LYSMD2, LYSMD3, LYSMD4, LYST, LYVE1, LYZ, LZIC, LZTFL1, LZTR1, LZTS1, LZTS2, LZTS3, M1AP, M6PR, MAB21L3, MACC1, MACF1, MACIR, MACO1, MACROD1, MACROD2, MACROH2A1, MACROH2A2, MAD1L1,
MAD2L1, MAD2L1BP, MAD2L2, MADCAM1, MADD, MADD-AS1, MAEA, MAEL, MAF, MAF1, MAFA, MAFB, MAFF, MAFG, MAFK, MAFTRR, MAG, MAGEA8, MAGEB1, MAGEB2, MAGEB6, MAGEC3, MAGED1, MAGED2, MAGEF1,
MAGEH1, MAGI1, MAGI2, MAGI2-AS3, MAGI3, MAGIX, MAGOH, MAGOH-DT, MAGOHB, MAGT1, MAHAC, MAIP1, MAK, MAK16, MAL, MAL2, MALAT1, MALL, MALRD1, MALRD1-AS1, MALSU1, MALT1, MALT1-AS1, MAMDC2, MAMDC2-AS1,
MAMDC4, MAML1, MAML2, MAML3, MAMLD1, MAN1A1, MAN1A2, MAN1B1, MAN1B1-DT, MAN1C1, MAN2A1, MAN2A2, MAN2B1, MAN2B2, MAN2C1, MANBA, MANBAL, MANCR, MANEA-DT, MANEAL, MANF, MANSC1, MAOA, MAP1A, MAP1B,
MAP1LC3A, MAP1LC3B, MAP1LC3B2, MAP1S, MAP2, MAP2K1, MAP2K2, MAP2K3, MAP2K4, MAP2K5, MAP2K5-DT, MAP2K6, MAP2K7, MAP3K1, MAP3K10, MAP3K11, MAP3K12, MAP3K13, MAP3K14, MAP3K15, MAP3K2, MAP3K2-DT, MAP3K20, MAP3K21, MAP3K3,
MAP3K4, MAP3K4-AS1, MAP3K5, MAP3K6, MAP3K7, MAP3K7CL, MAP3K8, MAP3K9, MAP3K9-DT, MAP4, MAP4K1, MAP4K1-AS1, MAP4K2, MAP4K3, MAP4K3-DT, MAP4K4, MAP4K5, MAP6D1, MAP7, MAP7-AS1, MAP7D1, MAP7D3, MAPDA, MAPK1, MAPK10,
MAPK11, MAPK12, MAPK13, MAPK14, MAPK15, MAPK1IP1L, MAPK3, MAPK4, MAPK6, MAPK6-DT, MAPK7, MAPK8, MAPK8IP1, MAPK8IP2, MAPK8IP3, MAPK9, MAPK9-DT, MAPKAP1, MAPKAPK2, MAPKAPK3, MAPKAPK5, MAPKAPK5-AS1, MAPKBP1, MAPRE1, MAPRE2,
MAPRE3, MAPT, MARCHF1, MARCHF10, MARCHF10-AS1, MARCHF10-DT, MARCHF11, MARCHF11-AS1, MARCHF2, MARCHF3, MARCHF4, MARCHF5, MARCHF6, MARCHF6-DT, MARCHF7, MARCHF8, MARCHF9, MARCKS, MARCKSL1, MARCOL, MARF1, MARK1, MARK2, MARK2P5, MARK3,
MARK3P1, MARK4, MARS1, MARS2, MARVELD1, MARVELD2, MARVELD3, MASCRNA, MASP1, MAST1, MAST2, MAST3, MAST4, MASTL, MAT1A, MAT2A, MAT2B, MATCAP1, MATCAP2, MATK, MATN1, MATN1-AS1, MATN2, MATN3, MATN4,
MATR3, MAU2, MAVS, MAX, MAX-AS1, MAZ, MB, MB21D2, MBD1, MBD2, MBD3, MBD3L1, MBD4, MBD5, MBD6, MBIP, MBL1P, MBLAC1, MBLAC2, MBNL1, MBNL1-AS1, MBNL2, MBNL3, MBOAT1, MBOAT2,
MBOAT4, MBOAT7, MBP, MBTD1, MBTPS1, MBTPS2, MC1R, MC3R, MC4R, MC5R, MCAM, MCAT, MCC, MCCC1, MCCC2, MCEE, MCF2, MCF2L, MCF2L2, MCFD2, MCIDAS, MCL1, MCM10, MCM2, MCM3,
MCM3AP, MCM3AP-AS1, MCM4, MCM5, MCM6, MCM7, MCM8, MCM8-AS1, MCM9, MCMBP, MCMDC2, MCOLN1, MCOLN2, MCOLN3, MCPH1, MCPH1-DT, MCRIP1, MCRIP2, MCRS1, MCTP1, MCTP2, MCTS1, MCTS2, MCU, MCUB,
MCUR1, MDC1, MDFIC, MDGA1, MDGA2, MDH1, MDH1B, MDH2, MDK, MDM2, MDM4, MDN1, MDP1, ME2, ME3, MEA1, MEAF6, MEAK7, MECOM, MECP2, MECR, MED1, MED10, MED11, MED12,
MED12L, MED13, MED13L, MED14, MED15, MED16, MED17, MED18, MED19, MED20, MED21, MED22, MED23, MED24, MED25, MED26, MED27, MED28, MED28-DT, MED29, MED30, MED31, MED4, MED6, MED7,
MED8, MED9, MEF2A, MEF2C, MEF2C-AS1, MEF2C-AS2, MEF2D, MEFV, MEG3, MEGF10, MEGF6, MEGF8, MEGF9, MEI1, MEIG1, MEIKIN, MEIOB, MEIS1, MEIS1-AS2, MEIS2, MEIS3P2, MELK, MELTF, MELTF-AS1, MEMO1,
MEMO1P4, MEN1, MEOX1, MEPCE, MERTK, MESD, MESP1, MESP2, MEST, MESTIT1, MET, METAP1, METAP1D, METAP2, Metazoa_SRP, METRN, METRNL, METTL1, METTL13, METTL14, METTL14-DT, METTL15, METTL16, METTL17, METTL18,
METTL21A, METTL22, METTL23, METTL24, METTL25, METTL25B, METTL26, METTL27, METTL2A, METTL2B, METTL3, METTL4, METTL5, METTL6, METTL8, METTL9, MEX3A, MEX3B, MEX3C, MEX3D, MFAP1, MFAP2, MFAP3, MFAP4, MFAP5,
MFF, MFF-DT, MFGE8, MFHAS1, MFN1, MFN2, MFNG, MFSD1, MFSD11, MFSD12, MFSD2A, MFSD6, MFSD6L, MFSD8, MGA, MGAM2, MGAT1, MGAT2, MGAT4A, MGAT4B, MGAT4C, MGAT5, MGAT5B, MGC16275, MGC27382,
MGLL, MGME1, MGMT, MGP, MGRN1, MGST1, MGST2, MGST3, MHENCR, MIA2, MIA2-AS1, MIA3, MIAT, MIATNB, MIB1, MIB2, MICA, MICAL1, MICAL2, MICAL3, MICALL1, MICALL2, MICB, MICF, MICOS10,
MICOS13, MICU1, MICU2, MICU3, MID1, MID1IP1, MID2, MIDEAS, MIDEAS-AS1, MIDN, MIEF1, MIEF2, MIEN1, MIER1, MIER2, MIER3, MIF, MIF4GD, MIF4GD-DT, MIGA1, MIGA2, MIIP, MILIP, MILR1, MIMS1,
MIMS2, MINAR1, MINCR, MINDY1, MINDY2, MINDY2-DT, MINDY3, MINK1, MINPP1, MIOS, MIP, MIPEP, MIPEPP3, MIPOL1, MIR1-1HG, MIR100HG, MIR101-2, MIR106B, MIR1205, MIR1206, MIR1207, MIR1208, MIR1224, MIR1225, MIR1227,
MIR1238, MIR124-1HG, MIR124-2HG, MIR124-3, MIR1243, MIR1245B, MIR1249, MIR1250, MIR1251, MIR1255B2, MIR125B1, MIR1260B, MIR1269B, MIR1289-1, MIR1293, MIR1302-3, MIR1302-4, MIR1302-5, MIR130A, MIR130AHG, MIR132, MIR1322, MIR1323, MIR1343, MIR136,
MIR137HG, MIR142HG, MIR145, MIR1470, MIR148B, MIR151A, MIR151B, MIR152, MIR153-1, MIR1538, MIR155HG, MIR17HG, MIR181A2HG, MIR181C, MIR181D, MIR190B, MIR191, MIR1913, MIR1915, MIR1915HG, MIR193A, MIR193B, MIR193BHG, MIR194-2HG, MIR1976,
MIR210, MIR210HG, MIR2113HG, MIR2117HG, MIR212, MIR219A1, MIR222, MIR223HG, MIR22HG, MIR23A, MIR23B, MIR25, MIR26A2, MIR27A, MIR27B, MIR300, MIR301B, MIR3074, MIR30A, MIR30C2, MIR3124, MIR3128, MIR3129, MIR3130-1, MIR3137,
MIR3138, MIR3141, MIR3142HG, MIR3143, MIR3146, MIR3153, MIR3155A, MIR3161, MIR3163, MIR3165, MIR3170, MIR3178, MIR3180-4, MIR3180-5, MIR3181, MIR3185, MIR3186, MIR3188, MIR3189, MIR3190, MIR3193, MIR3195, MIR3196, MIR3199-1, MIR3199-2,
MIR31HG, MIR3202-2, MIR320A, MIR320C1, MIR323B, MIR324, MIR325HG, MIR331, MIR33B, MIR346, MIR34AHG, MIR34B, MIR34C, MIR3613, MIR3619, MIR3621, MIR3622B, MIR3646, MIR3649, MIR3650, MIR3659, MIR3659HG, MIR365A, MIR365BHG, MIR3661,
MIR3663, MIR3663HG, MIR3665, MIR3666, MIR3667HG, MIR3678, MIR3680-2, MIR3681HG, MIR3684, MIR3686, MIR375, MIR377, MIR378A, MIR378B, MIR378D2HG, MIR378E, MIR3912, MIR3913-1, MIR3926-2, MIR3928, MIR3929, MIR3934, MIR3935, MIR3936, MIR3936HG,
MIR3939, MIR3941, MIR3945, MIR3973, MIR3975, MIR3977, MIR409, MIR425, MIR4254, MIR4258, MIR4259, MIR4263, MIR4273, MIR4276, MIR4281, MIR4289, MIR4295, MIR4300HG, MIR4302, MIR4304, MIR4310, MIR4311, MIR4317, MIR432, MIR4320,
MIR4322, MIR4421, MIR4422HG, MIR4423, MIR4425, MIR4428, MIR4434, MIR4435-2, MIR4435-2HG, MIR4437, MIR4439, MIR4448, MIR4449, MIR4451, MIR4452, MIR4453HG, MIR4456, MIR4457, MIR4458HG, MIR4466, MIR4470, MIR4477A, MIR4479, MIR4481, MIR4482,
MIR4487, MIR4488, MIR4492, MIR449C, MIR4500HG, MIR4503, MIR4505, MIR450A1, MIR450A2, MIR450B, MIR4512, MIR4513, MIR4515, MIR4519, MIR4521, MIR4522, MIR4525, MIR4530, MIR4531, MIR4536-1, MIR4634, MIR4638, MIR4641, MIR4645, MIR4648,
MIR4655, MIR4664, MIR4665, MIR4669, MIR4672, MIR4673, MIR4674, MIR4677, MIR4689, MIR4692, MIR4696, MIR4697HG, MIR4705, MIR4706, MIR4710, MIR4715, MIR4716, MIR4726, MIR4727, MIR4729, MIR4733, MIR4733HG, MIR4734, MIR4736, MIR4739,
MIR4740, MIR4746, MIR4752, MIR4754, MIR4757, MIR4767, MIR4777, MIR4779, MIR4783, MIR4787, MIR4794, MIR4795, MIR4796, MIR4797, MIR4799, MIR485, MIR486-1, MIR486-2, MIR498, MIR4999, MIR5000, MIR5008, MIR5009, MIR5087, MIR5091,
MIR5093, MIR5188, MIR5189, MIR5194, MIR5197, MIR520C, MIR541, MIR543, MIR544B, MIR548AA1, MIR548AL, MIR548AQ, MIR548AU, MIR548AW, MIR548AY, MIR548H1, MIR548H2, MIR548H3, MIR548O, MIR548P, MIR548S, MIR548X2, MIR550B1, MIR552, MIR554

Factor: SMC3 (structural maintenance of chromosomes 3)
